# muscle cell of abdominal 3 dorsal oblique muscle 5

Organism: Drosophila melanogaster
Source: FlyBase phenotype annotations (phenotypic class, or the anatomical structure affected)

Any muscle cell (FBbt:00005074) that is part of some abdominal 3 dorsal oblique muscle 5 (FBbt:00058559).

Genes whose perturbation gives this phenotype (5):
- insc (inscuteable): insc<P49> PMID:10068642
- kn (knot): kn<hs.PS> PMID:10068642
- spdo (sanpodo): spdo<K433> PMID:10068642
- ab (abrupt): ab<clu3> PMID:7498790; ab<clu-1> PMID:7498790; ab<1D> PMID:7498790; 2 more
- numb (numb): numb<1> PMID:10068642; numb<1> PMID:9428422

Identifier: FBbt:00000743
Synonyms: A3 DO5 cell
Parent terms: is a muscle cell of dorsal oblique muscle 5; is a abdominal 3 dorsal oblique muscle cell; part of abdominal 3 dorsal oblique muscle 5
